Organism: Drosophila melanogaster
Source: Alliance of Genome Resources curated wild-type expression

Genes expressed here (3):
- fru (fruitless): (adult stage, immunohistochemistry) PMID:20305646; (adult stage, in situ reporter) PMID:20832311
- dsx (doublesex): (adult stage, in situ reporter) PMID:20305646; (adult stage, immunohistochemistry) PMID:12745633; 2 more
- elav (embryonic lethal abnormal vision): (adult stage, in situ reporter) PMID:27855059

Structure: adult fruitless pMP-e (female) neuron
Adult fruitless pMP-e neuron of the female. It develops from the DM4 neuroblast (Ren et al., 2016). There are approximately 7 of these cells per hemisphere (Ren et al., 2016). Many of them project upwards to innervate the superior medial protocerebrum (Ren et a., 2016).
Identifier: FBbt:00110507
Synonyms: adult female fruitless pMP-e neuron; adult female fruitless pMP4 neuron
Parent terms: is a adult fruitless pMP-e neuron; part of female organism
